Organism: Homo sapiens
Source: Enrichr library BioPlex 2017
Set type: proteins that physically interact with the named protein or belong to its complex
Resource: http://bioplex.hms.harvard.edu/

Genes (24):
- ALYREF (Aly/REF export factor)
- ANGEL2 (angel homolog 2)
- BCLAF1 (BCL2 associated transcription factor 1)
- CHTOP (chromatin target of PRMT1)
- DHX9 (DExH-box helicase 9)
- EWSR1 (EWS RNA binding protein 1)
- FAM120A (family with sequence similarity 120 member A)
- FBXW11 (F-box and WD repeat domain containing 11)
- GIMAP2 (GTPase, IMAP family member 2)
- HNRNPA1 (heterogeneous nuclear ribonucleoprotein A1)
- HNRNPK (heterogeneous nuclear ribonucleoprotein K)
- HNRNPR (heterogeneous nuclear ribonucleoprotein R)
- HNRNPU (heterogeneous nuclear ribonucleoprotein U)
- HNRNPUL2 (heterogeneous nuclear ribonucleoprotein U like 2)
- INA (internexin neuronal intermediate filament protein alpha)
- LSM14A (LSM14A mRNA processing body assembly factor)
- PRMT1 (protein arginine methyltransferase 1)
- SCAF11 (SR-related CTD associated factor 11)
- SPDEF (SAM pointed domain containing ETS transcription factor)
- SYNCRIP (synaptotagmin binding cytoplasmic RNA interacting protein)
- THRAP3 (thyroid hormone receptor associated protein 3)
- TIGD7 (tigger transposable element derived 7)
- VIM (vimentin)
- ZSCAN1 (zinc finger and SCAN domain containing 1)

Gene set: PRMT8
